inositol-1,3,4,5-tetrakisphosphate 5-phosphatase activity
Schizosaccharomyces pombe, Gene Ontology annotations

Catalysis of the reaction: 1D-myo-inositol 1,3,4,5-tetrakisphosphate + H2O = 1D-myo-inositol 1,3,4-trisphosphate + phosphate.

Identifier: GO:0052659
Synonyms: D-myo-inositol (1,3,4,5)-polyphosphate 5-phosphatase activity; Ins(1,3,4,5)P(4) 5-phosphatase activity; Ins(1,3,4,5)P4 5-phosphatase activity
Parent terms: is a inositol-polyphosphate 5-phosphatase activity; is a inositol tetrakisphosphate phosphatase activity
Aspect: molecular function
Evidence codes: IDA direct assay

Genes annotated directly (1):
- syj1 (inositol-1,4,5-trisphosphate 5-phosphatase 1): enables, IDA PMID:11348594; IDA PMID:15316017
